Organism: Homo sapiens
Source: Harmonizome dataset CTD Gene-Chemical Interactions
Set type: chemical
Association: gene-chemical associations by manual literature curation
Measurement: association by literature curation

Genes (48):
ACTA2, BCAR1, BIRC5, CASP3, CCNA2, CCND1, CCNE1, CDH1, CDK1, CDKN1A, CDKN1B, COL17A1, CSF2, CTNNB1, CXCL12, DST, EGF, F2, FADD, FOS, HEXB, IL17A, ITGA3, ITGA6, ITGB1,
ITGB4, JUN, LAMA3, MAPK1, MAPK3, MPO, MYC, MYH2, MYL7, MYL9, MYLK, MYOG, NCF1, PRKCB, PTK2, RAC1, REN, RPS6KA5, RPS6KB1, SLC2A2, TJP1, TRPC6, TRPC7

Gene list: ML 7
An N-sulfonyldiazepane resullting from the formal condensation of 5-iodo-1-naphthylsulfonic acid with one of the nitrogens of 1,4-diazepane. It is a selective inhibitor of myosin light chain kinase (EC 2.7.11.18). (Chemical Entities of Biological Interest Ontology, CHEBI_78761)
Link: http://ctdbase.org/detail.go?type=chem&acc=C070571
